Organism: Danio rerio
Source: ZFIN single-gene phenotypes, by affected structure or process
Aspect: zebrafish anatomy

Genes whose perturbation gives this phenotype (11):
- chd8 (chromodomain helicase DNA binding protein 8): (neutrophil increased amount) chd8<sa19827/+> (AB) ZDB-PUB-221115-77
- gli2a (GLI family zinc finger 2a): (malformed) gli2a<ty119/ty119> ZDB-PUB-090106-43; (atretic) gli2a<ty119/ty119> ZDB-PUB-090106-43
- hes6 (hes family bHLH transcription factor 6): (mislocalised anteriorly) hes6<zm00012575Tg/zm00012575Tg> (AB) ZDB-PUB-100726-3
- isl2a (ISL LIM homeobox 2a): (absent) isl2a<co7002/co7002> ZDB-PUB-180622-43
- lrp4 (low density lipoprotein receptor-related protein 4): (decreased amount) AB + MO1-lrp4 ZDB-PUB-181018-5
- nphp4 (nephronophthisis 4): (anatomical region unfused from cloacal chamber) WT + MO3-nphp4 + MO4-tp53 ZDB-PUB-110602-26; (atretic) zf106Tg + MO3-nphp4 + MO4-tp53 ZDB-PUB-110602-26; (anatomical region unfused from cloacal chamber) zf106Tg + MO3-nphp4 + MO4-tp53 ZDB-PUB-110602-26
- ppm1g (protein phosphatase, Mg2+/Mn2+ dependent, 1G): (apoptotic) WT + MO1-ppm1g ZDB-PUB-130708-39
- slc20a1a (solute carrier family 20 member 1a): (imperforate) AB/TL + MO1-slc20a1a ZDB-PUB-200828-26; (spatial pattern) AB/TL + MO1-slc20a1a ZDB-PUB-200828-26; (increased distribution) AB/TL + MO1-slc20a1a ZDB-PUB-200828-26
- smo (smoothened, frizzled class receptor): (atretic) smo<b577/b577> ZDB-PUB-090106-43; (malformed) smo<b577/b577> ZDB-PUB-090106-43
- sox32 (SRY-box transcription factor 32): (absent) sox32<ta56/ta56> ZDB-PUB-991102-11
- tbx2a (T-box transcription factor 2a): (malformed) WT + MO4-tbx2a ZDB-PUB-131119-6; (malformed) WT + MO3-tbx2a ZDB-PUB-131119-6; (malformed) WT + MO5-tbx2a ZDB-PUB-131119-6

Phenotype: proctodeum
An inward fold on the surface of the embryonic ectoderm that develops into part of the anal passage.
Identifier: ZFA:0000066
Parent terms: is a anatomical entity; is a surface structure; part of gut
